# Facial Nerve Injuries

Organism: Rattus norvegicus
Source: Rat Genome Database disease ontology annotations
Evidence codes: IDA direct assay; IEP expression pattern; ISO sequence orthology

Traumatic injuries to the facial nerve. This may result in FACIAL PARALYSIS, decreased lacrimation and salivation, and loss of taste sensation in the anterior tongue. The nerve may regenerate and reform its original pattern of innervation, or regenerate aberrantly, resulting in inappropriate lacrimation in response to gustatory stimuli (e.g., 'crocodile tears') and other syndromes.

Genes annotated directly (12):
- Adcyap1 (adenylate cyclase activating polypeptide 1): IEP PMID:19427307
- Ctss (cathepsin S): ISO PMID:17539023
- Ndufa5 (NADH:ubiquinone oxidoreductase subunit A5): IEP PMID:8875451
- Cd59b (CD59b molecule): IEP PMID:9846834
- Atf2 (activating transcription factor 2): IEP PMID:9813301
- Mt3 (metallothionein 3): treatment, IDA PMID:14625437
- Clu (clusterin): IEP PMID:10800205
- Ret (ret proto-oncogene): IEP PMID:9582449
- Gfra1 (GDNF family receptor alpha 1): IEP PMID:9582449
- Ccr3 (C-C motif chemokine receptor 3): ISO PMID:19922414
- Hgf (hepatocyte growth factor): treatment, IDA PMID:21562589
- Csf1 (colony stimulating factor 1): IEP PMID:20831658

Identifier: DOID:9004001
Synonyms: Cranial Nerve VII Injuries; Facial Nerve Avulsion; Facial Nerve Injury; Facial Nerve Trauma; Seventh Cranial Nerve Injuries; Traumatic Facial Neuropathy
Parent terms: is a facial nerve disease; is a Cranial Nerve Injuries
